Term: ICD10:M815
Species: Homo sapiens
Database: DISEASES (Jensen lab), knowledge channel; confidence from 1 to 5

Genes annotated directly (1):
- LRP5 (LDL receptor related protein 5): confidence 5, MedlinePlus
